# subgranular zone of caudal dentate gyrus

Organism: Homo sapiens
Source: Harmonizome dataset Allen Brain Atlas Prenatal Human Brain Tissue Gene Expression Profiles
Set type: tissue
Association: gene-tissue associations by differential expression of gene across tissues
Measurement: gene expression by microarray

High expression (1469):
SERPINB3, KIR3DL1, LINC01554, DNMT3L, BARX1, SERPINB4, RAB30, FICD, AGO1, TXNDC17, HAX1, COL10A1, XCL2, PYHIN1, BTN1A1, GINS1, NANP, MRPL32, RRP9, CNOT2, UNC119, OXSM, SAMD8, TSPAN15, RAB11FIP2,
ZNF32, CYB5A, ARRDC1, MTG1, PERM1, ST6GALNAC4, NANOGNB, LINC01549, OR4X1, TXN2, OSCAR, NOXRED1, GUCY2D, EMX2, FBXL19-AS1, RAD9A, IFI6, AFF2, C5orf46, TIMM10, SLC35D1, ANKRD16, ZNF558, TRPM8, SPNS1,
PGC, CYP1B1-AS1, SAYSD1, POP5, GYS2, ZNF542P, LTO1, KYAT1, PGLYRP4, TSPAN18, HABP2, CUBN, HMGA1, C8orf76, RPL17, SCG3, KGD4, SEMA5A, KLRG1, FLRT3, SS18L2, ELP6, MRPL14, RNF144A, SMIM12,
BOLA2, OR2F1, DUBR, GATA4, CD96, PSMA6, CYP4B1, UTP11, GLRX, NR4A3, TRIM3, SLC50A1, MYDGF, COA4, NFXL1, ARID3B, JTB, ZAR1, ALPL, ZC2HC1B, ZNF148, METTL6, MAB21L4, SF3B1, LINC02877,
RAB7B, MSRB1, PKIG, EPHB3, LOC729652, ZNF517, TMEM138, ZNF696, HMBS, CEP112, TEX10, ZNF561, CLN3, HGFAC, ADRA1A, HSD11B1, SLC1A2, KLF16, ZNF668, TEX19, ANKS6, MYH3, NEURL3, ROBO3, SLC25A30,
AMBP, NRN1L, TCP11, OR1A2, IPO7, STARD7-AS1, SPRYD3, ZFAND6, RNF216P1, GALNT16, USH1C, MRPS10, BEST1, PPDPFL, EPHA7, CHST7, ADAMTS1, ALDH3A2, GNPNAT1, GRM4, MMP21, TSLIG2, PSMB1, CYP7B1, TGFB1,
FARS2, ZNF35, B3GALT5-AS1, DYRK4, ZCCHC7, ZNF599, SOCS1, FBXO33, THAP7, EOLA1, KRABD1, TBX6, GPR15LG, MRPL46, ILF3-DT, C5orf24, SEC22C, PCID2, PCF11, NFIA, RAB3D, TSSK6, TMEM62, ENPP6, SPINK1,
EFNA1, MRPS22, CSKMT, PURG, C16orf95, ODC1, ZSCAN26, PRDM8, LYRM4, GSAP, RBM3, FYB2, MTX3, PEBP4, GCNT4, XKR8, ZNF80, TRIB1, SH2D1A, WBP2, FABP12, MAPK12, TRPV4, INTS7, TMEM126B,
BFSP1, LYN, CSRNP1, ETHE1, ABHD14B, FAM120AOS, GFUS, COMMD3, ERCC6L2-AS1, MZB1, KCNJ6, UQCC2, ADPRS, SRPX, ARHGEF3, NEBL, ARL14EP, SSR4P1, MRPL36, LRRC28, UNC45B, EPHB1, CENPW, MRPS18C, POLR1H,
ZFPM2, LCE3B, SNX17, TPRA1, SMU1, NCBP2AS2, CZIB, KCNMB3, RHCE, SH2D6, FAM216B, GFOD3P, OPHN1, ZNF30, ZMAT5, SEC61B, SAA2, SLC13A3, SRSF6, UBXN11, KCTD5, LOC100131289, TMEM187, ZNF605, ZNF829,
TMEM217, CLSTN2, DSG1, FOLH1, GHRL, LRRC75A, SEMA7A, PI4KB, SLC14A2, DIDO1, HAPLN4, SLA2, ZNF567, TMEM101, AKIP1, HHIP, XCL1, AIP, HES5, LINC01233, KLHDC8A, FNDC8, RERG, POPDC3, SRRD,
ANXA13, ELOF1, ECSIT, TEN1, TPPP2, CNPY2, CYP2C18, HMGB4, PTPRG, TWF1, DPF3, VPS39, INTS4P1, SCAMP1-AS1, RASEF, PLRG1, LOC730183, TMEM184B, VRK1, DAND5, PDX1, FMC1, SDHAF1, CCT2, ANKRD50,
ZNF613, DMRT3, ADAMTS18, SLC4A2, MYCNOS, FBXO42, FAM3A, COG8, CDRT4, SEC14L1, CPT1B, NIFK, ZNF555, CPSF4L, PPARG, HS3ST3B1, MAPK8, GTF2A1, ZXDA, PHACTR1, TMEM41A, TLR6, RAB40A, BFAR, TRIM27,
TLL1, KRTAP12-4, SLC13A5, AKAP3, LEMD1, PSMB3, OR2D2, OR8I2, ZNF184, MNAT1, IL6ST, ZNF175, H3-3A, EIF4E3, LOC400756, IFT43, NR2C1, APH1A, TLCD1, STRADB, CYP39A1, JPX, SLC25A38, CBX3P2, ZNF425,
KHDC1, MYLK, GLCE, ALOXE3, DISP3, PDE1C, SNUPN, NHLRC1, OAZ2, GASK1A, RHNO1, STX16, NIPSNAP2, NRBP1, CSNK2A3, COPA, ZBTB46, OR6N1, VPS25, MOB3A, KBTBD4, CYP11A1, LRRC27, GMDS, ZSCAN12P1,
NR1I2, KIN, MEX3C, NHLH2, CHLSN, POLR2H, LOC729859, SLC25A31, PXMP4, OR8K5, CCP110, TIPE3, MRPL15, ZBTB20, NDUFS5, KDM4A, PFKFB1, MGC39545, MAP2K5, C20orf203, HS3ST3A1, PRKAG1, DUSP29, C10orf55, COQ5,
MTERF4, CBY1, SENP1, MSLN, LOC340085, ETFB, PCDH20, ERH, S100A2, OR2Z1, MAGEB2, FBP2, EXOSC4, NCKAP5, CIAO2B, VEGFD, UCK1, PFDN1, TMEM116, EEF1A1P12, ZNF691, PSMD2, ZNF410, ATG101, C17orf58,
IFT22, ZNF394, NUBP2, METTL16, TBCCD1, NIF3L1, MED9, RBM12B, ZNF582, DNAL4, RPL3, SOX9-AS1, SUPT16H, DRC3, HS2ST1, RPS10P7, COL17A1, DNAJC12, SIGLEC15, LINC00615, SSUH2, ALPK2, ZBTB20-AS1, DOCK8-AS1, ARRDC1-AS1,
RAB9B, MINAR1, FBXL22, MYO7A, LYSMD1, RPL4, DUS3L, ZNF7, KLK7, MBLAC1, LOC441228, DLEU2, CALCB, SLC4A8, NOB1, ZNF593, CALML5, PECR, TMEM238, CACUL1, FAM209B, TSLIG3A, SILC1, CCDC73, ATP6V0A1,
DTX3L, SCGB1D4, P2RX6, TMUB2, TRMT10C, RPP38-DT, TACR1, CACFD1, ARL16, EIF5A2, PHYHIP, ING4, FGFR1, USP32P1, STX18, WDR53, RNF8, VKORC1, ALKBH5, IL13RA2, TSPYL6, MSX2P1, CERCAM, LOC100129917, STK11,
PRMT7, ZNF286A, ATP6V1G2, SLC22A16, NEUROD1, TEX9, ZSCAN30, SNHG32, KLHL24, LYRM1, NRP2, C2CD4B, RSPO3, CLLU1-AS1, HPCAL1, TMEM134, ZNRF3, CTAG1B, FBXL5, NUDT6, RBBP4, CDK4, METRN, TIMM13, ALPK1,
CDC42EP4, IKZF5, CA8, SUCO, SPSB2, VPS36, UROD, GNG12, NTF3, ECT2L, SLIRP, WNK4, SNAI1, TGFBR1, DNAJC25-GNG10, NLE1, RAPGEFL1, MIDEAS, RSPH14, ASCC1, C4orf36, CD84, PDGFC, HAS2, CHURC1,
STUM, SELENOF, TEFM, ZNF419, MAPK1, TOB2P1, FRK, RYR1, FBXW10, ZNF19, ARMC10, PRDM5, TRPC6, CRISPLD2, LRRC42, CCDC190, SPCS2, TRIP11, TMEM184C, ARHGAP5-AS1, USP24, MRPS28, CRYL1, IFRD2, PRADC1,
LRRC71, CCDC85A, LYSMD2, EZH1, NUP58, MTMR7, FAM225A, CATSPERT, RANBP10, MRPL12, CNOT9, GABRG3, SUSD6, ZNF74, CUL1, TK2, RNF43, XPR1, CD9, ZDHHC4, ANKRD28, VAX2, WNT2, NBEAL1, SCN8A,
HTR2C, ANKRD40, EDA, SF3B6, LSM12, CPSF7, PIGX, SPRY3, RLBP1, BCL9L, GAGE6, ZNF426, GALNT10, TBC1D23, SEMA3C, PAGE4, POLR3GL, TTC7A, PSMA7, SLC35F1, SPATA6L, CC2D2B, ZNF511, CDH24, DDX55,
NUP85, TIFA, CCDC178, MTCH2, SMIM11, TBPL1, TBCK, PKD1, MSH4, ZNF271P, ZHX2, GATB, PEX10, NADSYN1, PMS2P1, PRELID1P1, EFHD1, RPL17P50, SBSPON, CCL8, SERPINB10, COL19A1, GTF2F2, MUC4, WBP1,
FAR2, NAXD, TEX29, CEP44, RABL3, ANO9, WDR93, P2RX6P, ST7L, NMNAT3, LCE1B, THEMIS, LOC283861, MRPS12, ADIPOR2, RPL35A, ZDHHC6, NDUFB6, TRANK1, ACTR3C, STAG3L4, CIAO1, STX11, FHL1, MED31,
POSTN, RAB5IF, SPIN3, PMFBP1, C22orf15, EGFEM1P, TRAM2-AS1, ZNF773, PRR5L, PEX19, BLZF1, MASP1, SLC25A34, NYAP1, AKT1S1, SALL4, B3GAT1-DT, LOC284412, ADGRG3, KCNMB2, MORN3, BBS4, CISH, MT1X, DRG1,
FAM225B, GAS1, VMAC, NAA38, UBAC2-AS1, FKBP9P1, TOR3A, MT1G, GRIN2C, ZNF2, LOC646719, KLHDC3, ZBED8, TMEM140, ZKSCAN5, RPS10, MARVELD3, SFXN5, TSTD2, TIFAB, ARHGAP5, ZNF700, YWHAE, SLFN11, GMPR,
MARCHF5, MRPL54, KCTD16, TAB3, FAM229B, CRYAB, THEM6, SENP3, RHBDD1, ZNF322P1, NME9, RASL11A, GLYCTK, GYG1, MPST, CYP2R1, TOMM22, PLCXD2, ATL2, SPMIP2, LSM10, MLLT11, PDLIM4, PRSS50, TMEM169,
EMX2OS, C1orf122, YWHAH-AS1, CDK6, ZNF10, BAALC-AS2, PAFAH2, PSMA3, SEMA4D, C3orf70, MORN5, ZFYVE9, HERC2P4, ZNF138, TMA7, ULK4, ZNF804A, KLKB1, SLC24A5, PIGY, RHCG, ZNF835, FREM1, RBMS2, PSMD14,
PCSK4, MSTN, TSPAN33, OR2G6, GNA12, ATP6AP1L, KIR2DL4, ZBTB17, DDIT4L, WAPL, SUV39H2, MPG, C1QTNF2, STEAP3, RPLP0P2, PTK2, FAU, CCDC157, COX16, ISCA2, UBE2D4, NTRK3, EDIL3, LIN52, CST7,
MT1B, PSMB9, MYORG, SIGLEC12, RNASE2, NDUFAF4, METTL1, LINC00921, SEMA3E, ANGEL2, ARV1, RASL12, SPX, DLGAP1-AS2, NDUFS3, IFT57, SNRNP40, KCNMB4, TMEM222, LINC00307, PAQR4, DPH6, GLDC, ZSWIM7, CRIP3,
NANOS1, CPS1, NKIRAS2, ATP5PF, SLC1A3, C2orf76, WNT8B, TECTB, STIM1, PGPEP1L, MICB, FADS6, RSPO1, ELOVL2, ARMC10P1, SPO11, TMEM31, LOC644422, RNF212, CPNE2, ZNF551, THSD7A, GIPC1, MT2A, C1QTNF6,
LRRC43, POLR3K, METTL17, TXNRD2, PGBD2, CIMAP1D, THYN1, CSTF2T, HNMT, CLYBL, CBX6, LIPJ, MSX2, LCK, VAMP4, LOC400684, CSRP3, MRPS23, SORT1, SLC39A3, GP6, EIF5A, CDK18, BLOC1S5, BMS1P4,
C2orf92, PUS3, LOC388955, UBE2MP1, ADAM6, CCDC32, TBC1D7, RPS6KA1, XAB2, YWHAEP5, SORBS1, SLC38A6, OR2AG2, MCPH1, ATAD3B, C12orf71, SLC8B1, MAEL, TMED8, SIRAL1, EFHD2, NDUFS5P2, C19orf18, CDH10, HROB,
CUZD1, CBR1, SEPTIN12, CCDC89, TEX261, RNF216, OSGIN2, SARNP, PP12613, FBXW8, NABP2, TRIM13, PLD2, SDSL, PEX11A, TMEM198, CCDC34, ZNF174, SLC30A3, PACRGL, PEX6, UBAP1, PLEKHG1, STX6, NUDT1,
SLC6A8, FLJ12825, LSM8, ORAI1, FAM182B, SNX8, ACAA1, TTC17, HSPB2, ZNF382, CTXN1, TMEM100, POLI, LY6G5C, ABCG4, GIN1, NEUROG2, INPP4B, OR8U9, OR7A17, ADH1C, MT1A, DYNLRB1, MLH1, INTS6,
GAGE12J, BLOC1S1, OAF, METTL27, PSMB4, H4C3, NUCB1, C22orf23, AP3M1, EEFSEC, DENND10, VPS26B, SAC3D1, SPDYE3, LOC100147773, SHD, SUDS3, RC3H1, FOLH1B, LOC100128361, ESR1, NUDT22, LINGO2, PPIL1, MIIP,
NUP42, MYH15, KIF6, BCDIN3D, MLH3, TRAPPC4, THOC1, LOC100130815, RTCB, TAPBP, HSD17B10, DDX6, HIPK1, FERRY3, IFT56, KRT34, IL23A, TDRD12, MTERF3, ACP6, EPB41, SLC6A18, EMC10, PPP1R14B, LOC728613,
TMEM223, TMEM126A, FGF5, TYW2, PEX11B, FOXD2-AS1, TRPC3, CCDC167, ARL6IP1, SLC6A10P, EMG1, EMC8, ICA1L, NDUFB7, ACO1, MIR9-1HG, SEMA5B, PCSK5, DNPH1, UPK3A, GAS2L2, ARL3, LOC731157, PWWP2B, WFDC3,
TMEM196, MICALL2, FLJ32742, ZNF652, ABCC8, TXNL1, PTRH1, RNF7, NGF, GEMIN6, SLC25A5P1, NELFB, LCAT, ASPG, TMEM132A, DCC, ZNF107, PCSK6, MEA1, AQP10, RPP25, ALDH8A1, NR3C2, CTNNA3, ZNF619,
PMS2P10, DCDC1, USP45, PRR35, ZNF280C, MRPL27, CBLN4, MINDY4, PARS2, MAD2L2, BTN2A3P, GPC3, LOC100132304, CACHD1, UBE2W, LMAN1L, TAS2R30, SLC46A3, PDE1A, ARK2C, TCEAL8, MRAS, ADH1A, PLA2G2C, UMAD1,
RPS3, EOGT, LINC03122, MTHFSD, CIBAR2, MKNK2, ZCCHC3, POLR2G, KIAA1614, RABEPK, SNX12, GLRX3, B9D1, TRIM65, USPL1, JUN, OR4D5, NOG, MRPL30, SNTA1, SMUG1, UTP4, MED19, DHODH, RGS11,
PRDX4, TUT7, C22orf39, DCAF11, SLC6A5, DRD3, GMPPB, CYC1, OSGEP, TM9SF1, NIPAL1, GID8, C16orf89, ABHD1, PIGF, MAP3K13, ZNF500, CDC50B, CNST, TEAD1, PPP1CC, CXCR2, ABRAXAS1, QTMAN, HAPLN1,
SPRR2A, RTL3, ALKBH2, RFNG, COL13A1, CRLS1, ZNF407, PFDN2, HSPA14, UBE2E3, HSD17B14, MAD2L1BP, RBX1, FFAR3, NREP, CNN2, SCAND1, HSD17B1, LINC00310, OR2V2, PRSS53, TOM1, MRPS16, HSCB, TRAPPC3,
DKKL1, ATG4D, TRIM34, CDK9, HDAC3, LOC100130093, SLC7A5P2, SLC12A8, ACOX2, SRP19, ADIRF, CYB561D2, NEBL-AS1, GEMIN8, GTPBP2, GTPBP10, METTL22, USF1, MMP14, ATL3, FAM135B, EFL1, ARFGAP2, DBF4B, PROX1,
XRCC2, PPP1R3G, CLPP, NKAPD1, PDLIM2, MIR9-2HG, TRAM2, C6orf52, IL15RA, TRMT44, AHRR, EVPLL, LOC100130938, PRDM6, OGFOD2, COQ10A, CFAP36, PWWP2A, LOC400099, ST7, OSBPL5, AKAP10, HEY2, TFPT, ITGB3,
DPP8, GRM2, TSLP, ERICH5, SERTAD3, ARHGEF25, IL33, N4BP2L2, OR8B3, SRSF12, RNF11, PCDHGC5, NFIB, MT1L, RPL13AP6, EMC9, MAGEA12, FADD, FBXO47, UNC80, NEUROD4, CLEC18A, DHRS12, PRSS33, SDK1,
CDPF1, C16orf90, HECW2, RBM43, EBNA1BP2, EIF4E1B, TFDP2, PPA1, TTC9C, SEC22B, GGACT, CRIPTO3, PLEKHJ1, NT5M, RPL13AP5, PAPPA, CERS3, RXRG, CDK10, POLK, IDNK, XBP1, EMD, TMEM106C, PPT2,
ATP5MJ, FMNL2, POT1, GSPT2, GNL1, ZSCAN9, SELENOK, ZYG11B, RASGRF1, LHX3, FAM90A12, H3Y1, PICK1, LINC01260, ZNF461, TMEM250, RASD1, CFTR, TNFSF4, CEP15, AGFG2, CBX3, CHCHD2, F10, SNRNP48,
ARL15, NSL1, ALOX12P2, CCDC9, TMEM254, TSEN2, ZKSCAN4, DCUN1D5, AQP6, OR13H1, ZNF57, ROCK2, MED21, C1R, RLF, KCNIP3, CALCOCO1, GDAP1, LAGE3, MTRFR, PWARSN, ZNF25, KDM7A-DT, PRKG1, MRPS21,
WNT5A, NLRP14, TIMM8B, ITIH1, SLC51B, CEACAM1, AGPAT2, DDO, G6PC3, OASL, ICAM3, ADPRHL1, KANSL2, CHCHD2P6, NAPSB, ITGA7, HDAC10, HERC4, ADAMTS4, NFE2L3, DNAAF5, EI24, PHB1, ERCC6L, MXI1,
CEP85L, TPRKB, SNHG20, ONECUT2, MIR100HG, MKNK1, CHDH, ZNF100, RAD9B, FGF2, RIBC1, FREM2, FAM204A, DPPA3P2, GABRA2, SYTL5, TRAF3IP2, ERG28, KIAA1328, TMEM218, DNAAF3, SLC25A11, GEMIN8P4, ARSG, PPP2R5C,
IFFO1, RPUSD2, OR10G3, ZDHHC22, LOC646890, CCNT1, NDUFS5P7, ZNF337, MBTPS2, FAM90A1, ARPIN, CDK13, ENTPD7, GPX7, SPTBN5, RPL18, CHN2, FAM209A, CSTF1, POLR1C, ADORA3, TCTA, ELAC1, CYP2A6, OR52H1,
RBM22, FAM199X, TTLL8, TTC38, ATG12, PDCD7, EFCAB12, CARTPT, DNAI7, LOC441666, PQBP1, KLRD1, TNC, B4GALT1, TTC21A, DNAJC18, CDC27, WDR25, CSNK1G1, SLC9A3, RIPPLY1, GALNT1, TTC8, GUCY1A2, NAXE,
WDR89, ASZ1, LOC653602, SIM1, UBE2D1, UQCRC2, LOC727799, PREX2, INCA1, HUWE1, PIP4P1, SHC3, UBE2M, THSD1, SAXO6, KIF5B, UQCR11, CCDC174, FAM53C, CASD1, DNAH1, YAE1, MRPL13, KHDC3L, LOC100287049,
DCTPP1, CCDC80, BTF3L4, PTPRN2, RPN1, HEMK1, CMTR1, PNP, GLO1, OXSR1, BCL7C, SLC26A10P, KCNIP4, ODAD1, TCTN1, TSPAN9, ALDOC, NR2C2AP, THNSL2, GBGT1, SPOUT1, TMEM219, KLHDC2, NAT1, ATF5,
CNIH4, CCDC144NL, AFG1L, PEMT, CRELD2, PRDM9, SPG7, PKD2L2, TRPC2, PYGM, PJVK, IER5, PNPO, CHCHD1, ARIH2OS, LRTM2, INIP, LRRC4, INSYN1

Low expression (156):
SPON2, CLCN6, ANKRD13C, NAP1L6P, HIF3A, RPL32P3, PSORS1C1, CDH1, DDX19A, TAF1, PANK2, ISOC1, SIGMAR1, SOCS3, BSPRY, LINC00900, TNFAIP3, DNHD1, DPPA5, DPP4, NBDY, MS4A8, FAM162B, CAB39, LRRC37A4P,
ZNF621, GPIHBP1, ZCCHC2, CCHCR1, GBF1, MEGF6, PLGLB1, FGR, VHRT, KLRC3, ENPP2, BICD2, PROM1, RPAP1, SKIL, MMACHC, IDUA, RSPH10B, WNT2B, TDRD6, CCNP, ANKEF1, LOC100288893, MPHOSPH10, BLNK,
PCSK7, CLEC14A, TRIOBP, ACKR3, CEMIP2, KRABD2, NPC1, MAS1L, HPS3, RAB3GAP1, MTA1, LRRIQ3, ERMP1, LOC100129104, DAPP1, CCDC88A, ARMCX3, CHFR, DIO3, SECTM1, LOC389834, PHAX, GRK2, LINC02145, LOC442572,
ZER1, ARHGAP9, RCSD1, FLJ40712, OSTN, FLJ30901, PCDHB6, PEAK1, NXPE3, ELF4, SYPL2, EXOSC2, MARF1, HTR1F, LINC01312, DCAF10, ADAM21, LARGE2, ENPP4, FOXF1, ZNF41, MYO1C, NCF1C, ITFG1, ANKRD20A9P,
FOXD4L4, NLRC5, PURB, ENTREP3, KIAA0087, MAPKAPK5, CSAG1, GBP3, PID1, KAZALD1, ERVMER34-1, PDHX, ZNF202, SLC7A1, SEC23IP, NPIPB4, OR6K2, LINC01547, CPLX3, DNER, MED24, MN1, IGF1R, ACSM5, BMS1P20,
CD34, DMPK, LRRK1, COL4A1, SMCO2, ZNF280D, ZC3H13, SLC35E1, USP46, ZNF777, NDUFB2-AS1, LILRP2, SLC14A1, ALG11, LOC90784, LAMB2P1, RERE, OR9G1, DKK2, CSAG4, TARS3, BNC1, CARD17P, LAYN, ENO2,
RASAL3, PYM1, RPH3AL, TAS2R5, ATP6AP1, LOC100128843
